Organism: Homo sapiens
Source: Gene Ontology annotations
Aspect: biological process
Evidence codes: IBA biological aspect of ancestor; IDA direct assay; IEA electronic annotation; NAS non-traceable author statement

Genes annotated directly (9):
- NOMO2 (NODAL modulator 2): involved in, IDA PMID:36261522; NAS PMID:36261522; IEA
- NOMO1 (NODAL modulator 1): involved in, IDA PMID:36261522; NAS PMID:36261522; IEA
- TMEM147 (transmembrane protein 147): involved in, IDA PMID:36261522; NAS PMID:36261522
- WDR83OS (WD repeat domain 83 opposite strand): involved in, IDA PMID:36261522
- NOMO3 (NODAL modulator 3): involved in, IDA PMID:36261522; NAS PMID:36261522; IEA
- CCDC47 (coiled-coil domain containing 47): involved in, IDA PMID:36261522; IBA
- RAB5IF (RAB5 interacting factor): involved in, IDA PMID:36261522; NAS PMID:36261522
- NCLN (nicalin): involved in, IDA PMID:36261522; NAS PMID:36261522; IEA
- TMCO1 (transmembrane and coiled-coil domains 1): involved in, IDA PMID:36261522; NAS PMID:36261522

Complexes and other annotated entities (4):
- BOS complex, NOMO1 variant: involved in, NAS PMID:36261522
- BOS complex, NOMO2 variant: involved in, NAS PMID:36261522
- BOS complex, NOMO3 variant: involved in, NAS PMID:36261522
- GEL multi-spanning membrane protein insertion complex: involved in, NAS PMID:36261522

GO term: multi-pass transmembrane protein insertion into ER membrane
A process of protein insertion of multi-pass membrane proteins into the endoplasmic reticulum (ER) membrane. Insertion of multi-pass membrane proteins is mediated by the multi-pass translocon complex and takes place following membrane insertion of the first few transmembrane segments of proteins by the SEC61 complex to promote insertion of subsequent transmembrane regions.
Identifier: GO:0160063
Parent terms: is a protein insertion into ER membrane
